Drosophila bipectinata: curated Gene Ontology annotations
Source: UniProt-GOA
Evidence codes: ISS sequence or structural similarity

alpha-amylase activity (molecular function, GO:0004556)
- Amyrel (Alpha-amylase-related protein): enables, ISS
